Organism: Homo sapiens
Source: LncTarD

Positively regulated targets (3):
- CDH1 (cadherin 1): Lung cancer, cell migration(+);cell invasion(+);epithelial to mesenchymal transition(+); PMID 33719270
- TWIST1 (twist family bHLH transcription factor 1): Lung cancer, cell migration(+);cell invasion(+);epithelial to mesenchymal transition(+); PMID 33719270
- VIM (vimentin): Lung cancer, cell migration(+);cell invasion(+);epithelial to mesenchymal transition(+); PMID 33719270

Negatively regulated targets (2):
- miR-218-5p: Lung cancer, sponge, cell migration(+);cell invasion(+);epithelial to mesenchymal transition(+); PMID 33719270
- NDRG2 (NDRG family member 2): Ovarian cancer, cell proliferation(+);apoptosis process(-); PMID 31903696

Regulator (lncRNA or gene): UNC5B-AS1 (UNC5B antisense RNA 1)
